Organism: Homo sapiens
Source: Enrichr library ProteomicsDB 2020
Set type: proteins with high abundance in a cell line or tissue by mass spectrometry
Resource: https://www.proteomicsdb.org/

Genes (387):
ABCD1 ABHD6 ACAD10 ACO2 ACOT7 ACOT8 ACSF2 ACSL3 ACSL4 ACSS3 ACTB ACTBL2 ACTN1 ADAT1 AGPS AHDC1 AIFM1 AK2 AKAP10 AKR1A1 AKT3 ALCAM ALDH18A1 ALDH1B1 ALMS1
AMPD2 ANK2 ANKS1A ANXA13 ANXA2 ANXA5 APEH APEX1 APMAP APOD ARHGAP39 ARHGEF11 ARMC10 ARMC9 ASAH1 ASB9 ASPSCR1 ATIC ATP10D ATP12A ATP1A1 ATP5F1A ATP5F1B ATP6AP1 ATP6V1A
ATP6V1E1 ATP7A B3GAT3 BARD1 BCL2L13 BCOR BRAT1 BTN3A3 BUD13 CA8 CADM1 CALR CALU CANX CAPG CAPZA1 CAPZA2 CASZ1 CBFA2T2 CBR1 CCDC47 CCP110 CD276 CD63 CDC37
CHMP5 CHPF CLCC1 CMTM7 CNDP2 CNP CNPY4 COLGALT1 COMT CPNE1 CPOX CPQ CPSF6 CSDE1 CSNK1G3 CSPG4 CSPP1 CTSD CTTN CWF19L2 CYB5R3 CYP27A1 CYP4F22 DARS2 DCPS
DDX1 DHRS11 DHX40 DNAJC10 DPM1 EEA1 EEF2 EEF2K ELOVL1 ENO1 EP300 EPC1 EPG5 EPN3 EPS8 ERBB3 ERGIC1 ERP29 EVI5 EVI5L EXT2 FAAP100 FAM114A1 FAM117B FAM91A1
FARSB FASTKD5 FBXL18 FBXO11 FCER1G FHIP2B FIRRM FLNA FMN1 FRMD4A FUBP1 GALE GALNS GAPDH GBA1 GDAP2 GFM1 GFM2 GGT7 GIPC2 GLB1 GLCE GMPS GNB1 GNPDA1
GNPTAB GNS GOLGA1 GOLGA4 GOLGA5 GOLT1B GPNMB GRHPR GSN GSTO1 GTF2IRD1 GUF1 HACL2 HADHA HAPLN1 HEATR5A HEXA HEXB HIBADH HNRNPK HSD17B4 HSDL1 HSP90AA1 HSP90AB1 HSP90AB2P
HSP90B1 HSPA2 HSPA8 HSPA9 HSPD1 HTRA2 ICAM1 IGF2R IGSF8 IL1RAP IMPDH2 IRF2BPL ISYNA1 ITGB5 ITGB8 IVNS1ABP KATNAL2 KDM6A KHSRP KPNA3 KPNB1 LAMP2 LARP6 LATS1 LETM1
LMAN2 LMTK2 LRRC47 LRRC59 LSG1 LYST MAFK MAGEC1 MAGED2 MAN1A2 MAN1B1 MAN2C1 MANSC1 MAPK1IP1L MARCHF5 MAVS MCAM MDH1 MDH2 MELTF MFN1 MMUT MOGS MSH5 MSN
MTCH2 NAGA NAP1L1 NAP1L4 NARS1 NDEL1 NDUFAF5 NELFB NOTCH2 NPEPPS NPLOC4 NRP2 NT5DC3 OAT OGFR OPA1 OSBP OTUD7B P3H1 PAPSS1 PCLO PDCD6IP PDE12 PDIA3 PDIA4
PDIA6 PDSS1 PGK1 PGK2 PHF12 PHF21A PI4K2A PIGS PIR PKM PLOD3 PLXNA1 PLXNA2 PLXND1 PMM1 POLI POR PPT1 PPTC7 PRKCSH PROX1 PSME3 PTAR1 PTBP1 PTPRG
PVR PYGB PYGL PYGM QDPR QSOX2 RAB40C RAB5A RAB5C RANGAP1 RAP2C RARS1 REST RETSAT RGL2 RHOT2 RIN1 RMND1 RNH1 RNPEP RO60 RPN1 RPN2 RPRD1B RPS6KA5
SARS1 SCARB2 SCCPDH SCFD1 SCYL3 SEC22B SEC23A SEC63 SENP6 SFPQ SFXN3 SIK2 SIRPA SLC1A4 SLC23A2 SLC25A13 SLC25A3 SLC25A32 SLC25A40 SLC25A6 SLC26A2 SLC27A1 SLC27A3 SLC3A2 SMUG1
SNX1 SNX18 SORT1 SPAG9 SPTBN1 SREBF2 SRM SRPRB SS18L2 ST3GAL4 STAP2 STARD13 STX16 STX7 SUMF2 SUPT6H TBC1D8B TBX3 TCF20 TFRC THNSL1 TIMM50 TKT TMEM131 TMEM164
TMEM245 TMEM259 TMX3 TNPO1 TNPO3 TNRC18 TNRC6C TOMM70 TOR1AIP2 TPCN1 TPP1 TPR TRAP1 TRERF1 TTC21B TTC31 TUBB TUBB2A TUBB8 TUFM TUSC3 UBA2 UBQLN2 UBQLN4 UPP1
USP40 USP5 VAT1 VCP VDAC1 VPS35 XPNPEP3 XRCC5 XRCC6 YEATS2 YIF1B ZBTB2

Gene set: Ovary IGROV-1 BTO:0002575 P001748
